Set: WSU-NHL
Species: Homo sapiens
Database: Harmonizome dataset Klijn et al., Nat. Biotechnol., 2015 Cell Line Gene Expression Profiles
Set type: cell line
Association: gene-cell line associations by differential expression of gene across cell lines
Measurement: gene expression by RNA-seq

High expression (1639):
HDAC1, MAP2K6, FAM86B3P, TBX21, LRRC39, EPS15L1, TP53TG5, MIR3654, CSK, SUZ12, LOC100287329, DLEU2, GINS3, CNOT1, PIK3AP1, CACNB4, NAA16, FAM81A, C1orf220, LOC732360, TDG, C1D, CRLF3, HIGD1B, MIR4315-1,
CSNK2A2, ACTR2, SNORD16, MIR3653, SNORD125, MOB1A, C3orf49, TEX56P, TEFM, CBFB, NACA4P, SNORA14B, LOC100287042, ITSN2, DCP2, CASP3, SWAP70, LOC400590, UTP6, GNA13, LOC646021, ECI2, TERF2, GPALPP1, LSM12,
IDH3A, CYB561A3, RAB8B, MIR3618, CPSF4L, MTF2, BCL6, SNAP23, PDS5B, DNAJC9-AS1, LBR, GCNA, LOC341056, NUDT21, SNORD98, LOC100652897, PSME3, CNOT9, HSPA14, SNORD42B, ESCO2, SLC25A19, ORC6, DNA2, PLCG2,
RBM27, SNORD42A, LCP1, MIR548D1, GRHPR, LINC00310, MIR548AA1, ATP5F1EP2, LCOR, SLC71A3P, LOC100130856, PRSS54, SMC5, WDR36, USP45, DNAI7, OVOL3, LOC100129215, SNORD4A, LDAH, GRB2, PMCH, HNRNPC, KPNA3, ABHD18,
HEATR3, IST1, ATAD5, MTRF1, LSM6, MIR4720, LINC00987, GPR75, DMXL1, AFMID, TAS2R14, LOC143188, CYTH1, PLEKHG1, MRPS31, USP7, RFC3, COPS4, LOC727896, ZNF586, WDR33, LOC100129216, BLMH, EIF3IP1, CTRL,
INTS2, ARL17A, SNORD103B, LOC100294341, SNORD34, ACRV1, WDCP, ZNF26, SERPINE3, ORC1, WBP11P1, ACSF3, KBTBD8, AMZ2, BSX, TVP23A, LINC00852, PIN4P1, SEPHS2, MAP3K8, MTNAP1, INTS9, NUFIP1, OBI1, NCOA3,
KIF11, LNPEP, COG6, PLRG1, CSNK1G1, ITGAL, SP110, TFDP1, DDX19A, FAM111B, ZNF207, GTF2H2C, ELL3, SYNC, PPP4R4, UTP4, CREB1, CWF19L1, MIR3940, IPO5, SNORD68, NAPSA, NRF1, LOC100507557, LOC390806,
LYRM7, RPIA, TSPAN33, LOC100128908, LRRC40, SNORD73A, LOC100506083, XRCC5, PLEKHF2, LRR1, ZNF487, MIR1244-1, SNRNP40, SNORA50A, MYBL2, SHQ1, SMU1, POU2F2, NIP7, CNTF, MRPL42P5, SREK1IP1, BORA, MIR877, GTF2H2C_2,
SP140, RPL27, FNDC8, PUDP, KLF12, ITGB1BP2, CDC27, HDAC3, GTF2H2, MCM6, TLK2, SNORA31, APAF1, LOC100130157, LOC646999, UQCRHL, RFTN1, HDIP1, FIRRM, TRMT13, SEPTIN9, H4C16, ZNF608, RBBP4, KHDC1,
DNAJC7, ASF1B, TAF5, SNORD45B, PIH1D2, C11orf65, CIMIP2B, RPAP3, AP1G1, ARHGAP11B, SMIM8, PTCD2, RAMAC, PA2G4P4, SERPINB9, HSP90AB3P, BTBD18, MIER1, ARPC2, PPTC7, GDI2, LOC399815, PPP4R2, C22orf15, SNORA59A,
MAP4K1, DCP1A, LSM11, TTF2, LDHC, ZNF154, DCK, S1PR2, DCTPP1, CFAP20, SS18L2, SNORD110, RCBTB1, RALGPS2, RRP8, SNORD12C, PAG1, ZNF684, NLRP9, ZNF101, ATXN7L3, LOC100506596, CIMAP2, WDR76, ARL5B,
RTN4IP1, SGO2, ACTR3, METTL14, LARP4, GTF2IRD2P1, RNF138P1, PCGF5, BAZ1A, SNORD103A, SNORD14B, POTEI, SMNDC1, UBE3D, LOC100506804, ZNF530, UTP15, MTFR2, CNEP1R1, CDC42SE2, CXCR5, RBBP5, TMEM170A, OGFOD1, PRDM15,
LOC100506136, RFXAP, NACA2, PAXBP1-AS1, TIGD4, AP4E1, ANAPC1, MIR1244-2, LOC100128164, SNORA20, ALKBH1, KLHL8, CCDC117, SNORD45A, ZCCHC10, RNF138, POTEJ, MIR3682, SULT1A3, RPUSD2, CD22, LTB, PAXIP1-AS2, DIS3, SNORD33,
PARG, LOC283922, FYN, FGFR1OP2, COG8, ZFAND6, RPSAP9, DNAJB14, ZNHIT3, SMARCA5, MIR1279, RITA1, EXOSC9, SYPL1, LOC100507250, NAF1, UBE2D3, KIF2A, MIR7-1, EBLN2, LIG4, GHRLOS, SLC25A32, C10orf88, TMPO,
LINC00926, SNORD19B, SPDYE1, FANCM, ASB14, RPGRIP1, SUMO2, PCID2, ZNF815P, SNX11, ZNF84, LOC643387, SNORD46, WEE1, OIP5-AS1, ELF1, SSH2, GGA2, DHFR, SNORD21, ZFAT-AS1, UBLCP1, CENPP, TXLNG, IMPA1,
TNFAIP8, EXOG, RFWD3, GABPA, SRP14-DT, FLVCR1-DT, ERICH6, FANCD2OS, PXK, PUS10, CRYGS, STK4, CISD1, CSNK2A3, IRAK4, CHADL, LIPE, SNORA51, CHAMP1, NFKB1, LOC100294145, POLE2, KLLN, LOC644961, PTEN,
MFAP1, TMED8, CCNA2, LIMD2, DDX21, SEMA4A, AURKAP1, FNBP1, PASK, AMZ2P1, DUT, NUP85, TNFRSF10A-DT, SNORA53, LOC100506302, RAD51, TMED6, NCAPH, SRP54-AS1, PTENP1, SIGLEC10, SLX1A-SULT1A3, RTKN2, LOC100288842, RUMY1,
SYCE1L, SNORD18B, SNRPD1, MTMR14, ZNF17, PCGF6, FLJ37201, DNAAF10, LOC100506562, CD83, HLA-L, ENTPD3-AS1, MATR3, ZNF547, URB2, DNAJC8, RAPGEF6, METTL2A, ESD, MIR1306, SCARNA27, TGS1, MRM1, ST20, SPRTN,
REL, MBD2, PVRIG, PPP3R1, CDADC1, PHOSPHO2, MRPL39, STIL, EFCAB5, YAF2, ACAP2, ZNF638-IT1, TMEM86B, VCPKMT, SLC25A46, PRIMPOL, SHPRH, DDX28, ANAPC10, NOL11, PIPSL, EFTUD2, ZNF782, FRG1, LOC389765,
PTGDR2, MIR4723, CNOT10, AKNA, STK17B, SNORD12B, TUBD1, HELLS, FOXO1, MED23, POLE3, CHAC2, PDF, SNORD17, LOC389906, FAM76A, LOC100506124, ESR2, DEPDC1B, DDX19B, SUPT20H, TOMM20L, TRMT10A, DLEU2L, ENO4,
MCM5, HLA-DMB, ACTR8, CD74, LOC100506248, CDPF1, PRPF38A, SCARNA10, LOC390937, RSBN1, SHLD1, TRAPPC2B, HLA-DMA, LOC407835, WDR38, SNORA8, ABHD13, RWDD3, VRK3, MISFA, MED18, FANCB, CLP1, TMSB4X, TMEM81,
MCM4, TMEM225B, LRRC58, VCPIP1, ZNF563, LYN, ST20-AS1, PHF6, IDE, SNORA66, BCL2A1, LYG1, PBX4, LINC00652, LRRC46, SCIMP, MT-TD, CCDC126, CYRIB, MARS2, NEDD1, NUFIP2, OSBPL11, STAC3, BPNT1,
MEF2B, LRRC37BP1, WAPL, THOC3, DHX8, LRRC69, HNRNPA1L2, C12orf60, API5, UBL7-DT, TBCCD1, PSME2, MARCHF1, EAF2, BORCS8-MEF2B, YWHAH-AS1, LOC642361, COTL1, MT-TI, MAGOH, NAA15, NLRC4, LOC100130950, UBE2D1, QRSL1,
GPHRA, H3P6, ZFR, LHFPL2, UBOX5-AS1, MTA2, FOXP1, TUBB1, ZFP1, NR6A1, MT-TQ, DIMT1, MPV17L2, RASSF2, XRCC6, RPL19, NRN1L, DCAF13P3, RRP1B, NSMCE4A, GINS1, LOC400927, H2BC13, ARL5A, ACAT2,
CTSH, YTHDC2, LINC01963, ACLY, PIKFYVE, MRAP, MBNL1, RMI1, TAF1L, ZNF143, C3orf38, LOC100132352, LOC440600, MYO1E, ANKRD13A, ZNF493, PPIP5K2, DUS2, MIR4685, RFESD, ZNF593, RBM45, ANKRD44, EFCAB14-AS1, EDRF1,
IDI2, TTI2, HAUS2, TSPOAP1-AS1, HEATR4, TMEM131L, HELQ, SDE2, RECQL5, ALYREF, GNMT, SELENOT, CYB5R4, PKD1L3, TOP3B, PLK4, PPP1R8, PRPSAP2, RPLP2, KATNBL1P6, TRIM69, CCZ1, ZNF671, GTF2F2, TCP10L,
RHCE, FDXACB1, SNHG4, CHUK, SEPTIN1, MIR3153, ZNF571-AS1, DNAJA2, HSD17B7, ZGLP1, RAG2, METTL18, CAAP1, INTS6, MIR4315-2, CD79A, WDHD1, C1orf162, SFXN1, FBXO33, GTF2E1, SGTB, CORO1A, BRCA1, BRD7,
TTC5, LOC100505716, MIR573, SLC5A3, RPS6KB1, QTRT2, R3HCC1L, WBP4, ANP32A-IT1, STX7, ATP8B5P, ZNF100, PER2, SNORA27, GHRL, CARD8-AS1, NFATC1, MUSTN1, ABT1, ESCO1, UTP18, CCDC62, CENPC, NUTM2A-AS1, CD27-AS1,
USP10, SHCBP1, BUB3, CASP8AP2, RAD51C, NXPE3, SUGT1, SNORA29, HNRNPCL1, KPNA5, MIR4258, SLC25A51, HSPH1, HELZ, ATIC, LPXN, EBLN3P, WIPF1, SNORA75, BMF, TOB1-AS1, LOC649330, EED, TSLIG2, CLEC16A,
HECA, SASS6, PNLDC1, MTERF4, ZNF137P, NCOA1, IL16, TAMM41, GMCL1, IDI2-AS1, IFI30, ZNF430, BTG2, DTWD2, NKAPP1, RBM26, PPP1CC, ITPR2, IDI1, SEPHS1, CDC45, PCF11, MIR1227, GCSHP3, CNOT6L,
KCNRG, CFAP263, INPP5B, PCED1B, NUP93, TIPIN, TRA2A, NOXRED1, CRHR1, FBXL12, PPP1R7, LAGE3P1, SNORD102, KDM4D, LYG2, SEPTIN6, DNMT1, NPFF, RPL23A, HYCC2, CENPU, RDM1, MTRF1L, RPL18A, PKD2L2,
MCM10, FAM133B, SNORD19, SUV39H2, FAM114A2, ZNF527, SLC60A2, UBR1, P2RX5, RBM15, EFCAB10, STARD4, KARS1, POLR2D, RNF2, LIPT1, ZNF124, EIF1AX, CCNC, POPDC2, MAP3K7CL, KIAA1143, PPHLN1, BBS7, GON7,
SNORA72, MICB, ZNG1B, GOT2, ZNF726, MARCHF7, ZC3H7A, ZNF416, ASPRV1, EIF2B1, CIAPIN1, DDX10, CYLD, SH3BP5, ELP4, CHORDC1, SMC3, THAP11, ZFAT, MED4, TK1, RPL23AP53, CNBD2, NUDT7, ASMTL-AS1,
HMGCR, GCSH, SNORD5, CD27, CPNE5, PP2D1, RUMY4, RO60, DDX18, CENPK, PHF12, ZNF273, DRC10, DAXX, NUDT5, SNORA73A, C21orf91-OT1, NCKAP1L, MKLN1-AS, ACTR6, IGF2BP1, RUMY2, TMEM170B, MMS22L, TTC33,
TLR1, CATSPERE, PPM1K, ARL6IP6, SPDYA, KMT5A, SRSF1, TRAPPC13, NDC1, HSF2, FTO-IT1, ANKS1B, SLC4A1, LCK, A1BG, CFAP418, NUP54, BFSP2, FBXO48, CCDC181, CDV3, PAPOLG, VAMP1, SF3B3, STKLD1,
MAPK1IP1L, TMEM64, INTS8, KIF15, RPAP2, CEP97, CMTM1, ABCE1, RPL19P12, RBBP7, WTAP, DR1, LOC100293704, TSGA10, RRM2, DNAAF4, IL10RB-DT, C17orf75, PHF10, TAS2R5, BRI3BP, CWC22, NUS1, CD37, SAAL1,
MRTO4, OIP5, SNORD18C, MIER3, CIP2A, PDP2, LOC645513, SLC68A1, TXNL4B, RPL21, BACH2, ZSCAN5B, SGPP1, TMEM97, LOC648771, ANKAR, NANP, MRPL4, OSGEP, KPNA2, MED6, PPP2R1B, ZRANB2-AS1, IRF2, ZNF614,
PRORSD1P, IFT20, WRN, TANK, SMG1P7, SHOC2, ZNF823, GSPT2, GGNBP2, TSACC, HCG27, NUP50, NAT1, RASGRP3, CDC123, HNRNPF, NIFK-AS1, RPS10, HSDL2-AS1, HAUS8, VTI1A, FAM24B-CUZD1, AEBP2, MRPL45P2, NSL1,
ITGB7, MOB3A, SLC25A17, GTPBP8, EPM2A, PHC1, RAD51D, RAB33B, NAE1, CARMIL2, H2BC17, LOC554206, FAM76B, SNORD84, TSSK2, CNN2, TAF5L, SWSAP1, SPAST, PTMA, ME2, DORIP1, SPDYE3, SUMO1P3, RRM1,
FAM185A, USP30-AS1, CCDC69, PNMA2, CAND1, KLHL23, ZFAND4, PHOSPHO2-KLHL23, SLC25A27, NFATC3, SUCLA2, SENP1, MKNK2, SLC10A7, TBCC, HNRNPA1P10, GRIP2, FAAP24, MAT2B, TCEANC2, SLA2, ZNG1F, MND1, MTHFSD, SGK1,
NOB1, ZNF799, LOC644762, ACD, QTMAN, ST7-AS2, C22orf39, DNAH11, PPP6C, ASF1A, DHX9, NIF3L1, KIRREL2, BCAS4, ZNF107, TADA1, LOC644936, SEC61B, LOC283788, EIF4E, NEK4, KPNB1, ZNF615, RPL13AP5, DBF4,
OXCT1, HMGN5, ZBTB24, RIOK2, SNORD67, DDI2, ZNF385C, LOC100130172, WDR89, IZUMO4, THRAP3, TRPM7, RPS7, SRP14, LOC100129518, CCDC192, SYS1, TENT4B, TSSK4, FSAF1, SNORD52, AKAP5, TZMP1, TRIM13, FAR1,
SUGT1P3, MTHFD2L, ARRDC3-AS1, BLOC1S5, PSMB3, ZNF808, AKAP17A, NRL, CEP76, POLR1H, NAT10, TNFRSF13C, CD72, HSP90AB2P, LSMEM1, PPP6R1, IMMP1L, PNRC2, ACADM, RPA2, MCM9, ZNF383, ETNK1, KLRA1P, LOC100506071,
STAG3, NAA50, SCML2, WHAMMP1, MIS18A, GCA, RNF8, CDCA8, ZNF571, IKZF5, LOC374443, LRRC34, GNRH1, MAST3, SENP7, ZSWIM3, SUPT4H1, GOPC, ZNF222, CCNT1, LOC256880, NOC3L, DDX39A, TIFA, MIR4700,
MAK, DRG1, USP49, TBC1D32, ZUP1, RAP1A, FLJ21408, TNKS2, GCSAM, CDK12, PRMT3, KLHL11, MORC2-AS1, MIR3658, AP4B1-AS1, ZNF709, LOC100507634, SPHAR, UBTF, MIR632, GLIDR, SORL1, RPL7, KNL1, FUT8-AS1,
PDCD2L, SNORA33, MEF2A, CCT8, MAP4K2, PDCD4-AS1, C9orf40, ST6GAL1, HAT1, RAD51B, C19orf47, CLASP2, ZNF567, FOXP3, PMS2CL, EXOSC8, PRKAR1A, HLA-DOB, PARPBP, ATP2B1-AS1, STK26, AOX2P, PSMD3, MIR4707, CENPM,
MIR4742, ARMC8, SUZ12P1, HASPIN, DCAF17, ZNF669, ASMTL, PDK3, ZNF460, PINX1, RUSC1-AS1, SLC4A7, PYM1, VRK1, NFATC2, CNTRL, TSLIG1, LOC100506321, NUP98, NUSAP1, C16orf46, UBA1, AXDND1, ISY1, CIMIP7,
ZNF230, ATP6V0A2, ZSCAN32, FBXO5, MEIG1, KANSL2, ARF2P, DDX52, UBA3, AMN1, PELI1, RPSA2, CYP2U1, SLC6A16, CSKMT, TBPL1, SBNO1, ZNF211, HARBI1, RPP30, PBRM1, H3-3A, FAM117B, UBE2N, SERHL,
CCDC28B, ALG10, HROB, MIR4680, YTHDF2, PGGT1B, SLF1, SNORD24, WDR77, SLBP, SAXO6, TEX9, SHISAL2B, MZT1, SERINC4, RFX7, DTNBP1, ZXDA, MT-TS1, ZC3H18, SNORA32, H1-2, FAM169A, UIMC1, TBC1D10C,
EEF1B2, C1orf52, MED1, FEZ1, H2AC17, MT-TW, RCC1, ZBED8L, PMS2P4, DEK, SNORA2C, LOC100507071, EPS15, HSCB, KHDRBS1, FAM167A, CDCA7L, LOC100507002, DDX20, SNORD36C, CLINT1, NUP37, BRIP1, LINS1, CCR10,
VWCE, TMA16, LOC100128361, RP2, METTL21A, ZNF296, PGBD1, PDSS1, CDT1, ABHD1, SLX4IP, HNRNPR, SNORA50C, SNORD57, PARGP1, RNGTT, ZC3HAV1, SMAP2, RASSF5, ENTPD4, LRRC37B, VHL, BUB1B, NIFK, GNL1,
LCTL, RPS4X, ITGB2, FLJ44635, HNRNPK, GINS2, HLA-G, AKIRIN1, RHOT1, COX4I1, RPS3A, RMC1, VASP, E2F8, ZNF180, RPP38, UBA6, PRDM10, DNAJC3-DT, MIF4GD, TENT2, FAM53C, PRDM10-DT, TRA2B, ZNF519,
DCLRE1C, CCDC32, GEMIN5, ILRUN, TBC1D22A, LAPTM5, SLC25A12, HNRNPD, WDR7, PSMB10, SPC25, GLRX3, BTBD8, TOPBP1, IPMK, CDCA7, FBXL3, ZNF510, STYX, KIF27, FOXD2-AS1, PAXIP1, POLR2M, ISY1-RAB43, NOPCHAP1,
MPHOSPH6, ZNF346, DUSP2, AOC2, RPL23AP7, SNORD59B, MYNN, GTF2B, CDK1, NDUFA6-DT, PLAC8L1, SNORD45C, ANKRD26, CHD8, ADGRG4, SNORA3A, SYNRG, NUP153, GRIN3A, SLFNL1, AANAT, ZNF404, MCM3, ZNF200, H4C3,
MIR4517, CHTF8, VPS33A, ZNF30, USP1, NKAPD1, LOC284837, CHRNA10, TDP1, FANCD2, EDC4, ZNF417, BAG4, CLEC2D, SNORD62B, MANEA, DENND1B, DYNC1LI1, LIN52, ZNF543, SAMM50, AMD1, TAF1B, ANKLE1, SMARCD2,
DSCC1, TRIM78P, PIBF1, ZNF792, MYPOP, MGC15705, DARS1, CDC40, CEP78, RAD9A, METAP2, AGAP6, GNB1L, LRTM3, CCT6A2P, MIR1254-1, SPCS2, PEX3, RAP1B, LOC100506990, MSL3, EXOSC3, C4orf46, ZNF136, EMC8,
RADX, LOC646626, INIP, CTU2, GTF2H3, AGBL3, USP50, HMGB2, FCHSD2, UBE2G1, CYB5R2, CDCA2, B3GNT7, MRPS27, PWP1, NECAP2, H2BC11, DLAT, LOC100287015, HVCN1, C16orf95, LOC728752, FAM199X, LOC100134091, DNAAF1,
MRTFA, GMNN, LOC100270804, ZMYM5, ARPP19, ARL14EP, SHLD2, ADAM1A, CNTD1, PARP11, SPAG5-AS1, LOC729162, PARN, PTPRCAP, SRSF3, CUL3, LRRK1, IQCB1, NPEPPS, MGC16142, BIRC6, LIN9, AFTPH, UCP3, SMG1P3,
RBM38, TCF3, LCT, SMARCAD1, SUMO1, LINC-PINT, COCH, CASP9, SIKE1, COX5A, PRKX, TMEM106A, PCBP1-AS1, NAP1L1, LINC01530, SNORD63, RPS10-NUDT3, ANP32A, LOC100133315, DNAJB13, CEP85L, DHFR2, ANKRD36BP1, SPTY2D1, LEAP2,
NGLY1, ZNF749, CASTOR3P, SLC12A2-DT, GMPS, ZNF461, PDE7A, PDIA3P1, ARHGEF7, DNAJC27, EEPD1, ASNSD1, HADH, MCMBP, MIR600, ZRANB2, LOC440434, ABHD14B, NSUN3, CCDC138, SRSF10, OGG1, ZNF14, CYFIP2, FKBP5,
TTN-AS1, KLRG1, ZNF670, SAMD13, THSD1P1, LOC441242, INTS12, NAALAD2, ARL6, RASA2, ARL13B, GCH1, C1orf50, PPIL1, AOC3, SLC11A1, AGER, ZNF708, GAR1, CCNH, UQCC6, NFX1, ZCCHC8, SNORA73B, ERI1,
CCDC167, TRAF3IP2-AS1, CFAP73, APPBP2, WDR41, RPS8, ORC5, TMEM183BP, MON1B, HCST, IFT25, LOC100335030, JAK3, DDN, SIRT1, TTC21B, RC3H1, NLRC3, MTMR6, LOC729088, TBL1XR1, EXOSC6, EFCAB11, SCARNA16, ZNF431,
TRAF5, MRPL22, SETD6, H2BC8, UPF3A, ZGRF1, AQR, LPP-AS2, PYROXD1, STAB1, MAD2L1, SLC71A2, C2orf69, RFXANK, PLEKHO2, AVIL, ZNF714, FDFT1, ARHGAP19, SNORD10, LOC100507462, SPATA24, ADAT1, MLH1, TUBGCP3,
HHEX, MRPS6, LOC100129924, CENPQ, AP3S1, RHEBL1, FAM107B, JPX, UPRT, SH3BGRL, MYO1G, TFB1M, N4BP2L2-IT2, MRPS23, SNORD97, MAX, NUDCD2, ZNF814, PPP2CA, SEC23IP, LOC401052, LOC283693, PPP2R5C, LASP1NB, MAK16,
RINL, RPL5, USP39, RIOK1, OTULIN, AMFR, POLD3, SNORD36A, WDR43, DKFZP586I1420, SOD1, LOC100507599, TAF8, FOXN3, MAP3K7, SNORD96A, SP100, CUTC, HERC3, NRBF2, PRMT9, GPCPD1, LOC728323, NKX3-1, ST13,
LOC100129781, PSMD7, PDCD7, CDC42, NME1-NME2, KRABD5, E2F4, PSME3IP1, CLUL1, ARHGAP19-SLIT1, RAB30, TRIM59, POLR1F, DUSP11
